# coronary aneurysm

Organism: Homo sapiens
Source: Rat Genome Database disease ontology annotations
Evidence codes: EXP inferred from experiment; IAGP association of genotype and phenotype; IEP expression pattern

Abnormal balloon- or sac-like dilatation in the wall of CORONARY VESSELS. Most coronary aneurysms are due to CORONARY ATHEROSCLEROSIS, and the rest are due to inflammatory diseases, such as KAWASAKI DISEASE.

Genes annotated directly (7):
- PTPN11 (protein tyrosine phosphatase non-receptor type 11): IAGP from ClinVar PMID:11704759
- MMP12 (matrix metallopeptidase 12): susceptibility, IAGP PMID:12103254
- ITPKC (inositol-trisphosphate 3-kinase C): EXP from CTD PMID:18084290
- JAG1 (jagged canonical Notch ligand 1): IAGP from ClinVar PMID:25741868
- GJA1 (gap junction protein alpha 1): EXP from CTD PMID:15548583
- ADIPOQ (adiponectin, C1Q and collagen domain containing): IEP PMID:22683371
- MICA (MHC class I polypeptide-related sequence A): EXP from CTD PMID:10899738

Identifier: DOID:3362
Synonyms: Aneurysmal lesion of coronary artery; aneurysm of coronary vessels; arteriovenous aneurysm of coronary vessels; Coronary Aneurysms
Parent terms: is a Coronary Disease; is a heart aneurysm
